GO term: thiosulfate transmembrane transporter activity
Species: Mus musculus
Database: Gene Ontology annotations
Description: Enables the transfer of thiosulfate ions, HS2O3(1-), from one side of a membrane to the other.
Identifier: GO:0015117
Synonyms: thiosulphate transporter activity
Parent terms: is a sulfur compound transmembrane transporter activity
Aspect: molecular function
Evidence codes: IBA biological aspect of ancestor

Genes annotated directly (1):
- Slc25a10 (solute carrier family 25 (mitochondrial carrier, dicarboxylate transporter), member 10): enables, IBA
